Organism: Sus scrofa
Source: Gene Ontology annotations
Aspect: cellular component
Evidence codes: IEA electronic annotation

Genes annotated directly (1):
- APOE (apolipoprotein E): part of, IEA

Further genes annotated to more specific terms (18):
LCAT, APOA5, APOM, APOA1, APOA4, PCYOX1, SAA2, APOH, APOB, APOC3, APOC4, PON1, SELENOS, A0A287AKL0, SAA3, APOC2, CLU, SAA4

GO term: lipoprotein particle
A spherical particle containing non-covalently associated proteins and lipids. Examples are plasma lipoprotein particles which transport lipids in the blood or lymph.
Identifier: GO:1990777
Parent terms: is a protein-lipid complex
Child terms with annotated genes: plasma lipoprotein particle (19)
